microRNA set: mitochondrial pyruvate dehydrogenase complex (GO:0005967)
Species: Mus musculus
Database: miEAA, GO Annotations indirect mature

microRNAs (18):
- mmu-miR-1198-5p
- mmu-miR-124-3p
- mmu-miR-129-1-3p
- mmu-miR-129-2-3p
- mmu-miR-136-5p
- mmu-miR-181a-5p
- mmu-miR-1896
- mmu-miR-26a-5p
- mmu-miR-28a-5p
- mmu-miR-3064-5p
- mmu-miR-3085-3p
- mmu-miR-3099-3p
- mmu-miR-3110-5p
- mmu-miR-375-3p
- mmu-miR-5125
- mmu-miR-681
- mmu-miR-874-3p
- mmu-miR-9-5p
